Organism: Mus musculus
Source: Alliance of Genome Resources curated wild-type expression
Aspect: anatomical structure

Genes expressed here (19):
- Numb (NUMB endocytic adaptor protein): (TS27, immunohistochemistry) PMID:23841055
- Alpl (alkaline phosphatase, liver/bone/kidney): (TS28, immunohistochemistry) PMID:23694930
- Gtf2ird2 (GTF2I repeat domain containing 2): (TS27, RNA in situ) PMID:17823943
- Sdc1 (syndecan 1): (TS28, immunohistochemistry) PMID:17608588
- Gtf2ird1 (general transcription factor II I repeat domain-containing 1): (TS27, RNA in situ) PMID:17823943
- Sox2 (SRY (sex determining region Y)-box 2): (TS28, RNA in situ) PMID:22835638
- Nfkbia (nuclear factor of kappa light polypeptide gene enhancer in B cells inhibitor, alpha): (TS27, RNA in situ) PMID:23239958
- Pecam1 (platelet/endothelial cell adhesion molecule 1): (TS28, immunohistochemistry) PMID:22835638
- Fmod (fibromodulin): (TS27, immunohistochemistry) PMID:22355375
- Zeb1 (zinc finger E-box binding homeobox 1): (TS27, immunohistochemistry) PMID:33419386
- Ano1 (anoctamin 1, calcium activated chloride channel): (TS28, RNA in situ) PMID:19059364
- Gtf2i (general transcription factor II I): (TS27, RNA in situ) PMID:17823943
- Vdr (vitamin D (1,25-dihydroxyvitamin D3) receptor): (TS27, RNA in situ) PMID:42261672
- Casp7 (caspase 7): (TS28, immunohistochemistry) PMID:23713787; (TS27, immunohistochemistry) PMID:23713787
- Runx2 (runt related transcription factor 2): (TS28, RNA in situ) PMID:19783797; (TS27, RNA in situ) PMID:19783797
- Phospho1 (phosphatase, orphan 1): (TS28, immunohistochemistry) PMID:23694930
- Notch1 (notch 1): (TS28, immunohistochemistry) PMID:23841055
- Phex (phosphate regulating endopeptidase homolog, X-linked): (TS28, immunohistochemistry) PMID:11811562
- Axin2 (axin 2): (TS27, knock-in reporter) PMID:19653310

Structure: incisor dental pulp
Identifier: EMAPA:35429
Parent terms: is a dental pulp; part of incisor
